# SERPINB4

Organism: Homo sapiens
Source: Enrichr library BioPlex 2017
Set type: proteins that physically interact with the named protein or belong to its complex
Resource: http://bioplex.hms.harvard.edu/

Genes (44):
ACAD9 ASCC1 CCDC92 CCNYL1 CDK15 CYP3A5 DAB2 DDX19B FCRL5 FRMD1 FTH1 GPR18 HLA-DPA1 HOXD10 IL18 ITGA9 KIR3DS1 L2HGDH LRRN3 MAPK6 METTL13 MMRN1 MPI MRPL38 NPPA
PDE4DIP PHAF1 PKD2L2 POLL PPM1E RNF25 SERPINB3 SINHCAF STARD13 SUSD3 TBC1D22B UCP2 UGT1A10 UPRT YJU2 ZFAND4 ZIC1 ZNF354C ZSCAN20
